Set: Squamous Cell Carcinoma Of Nasopharynx
Species: Homo sapiens
Database: Harmonizome dataset DisGeNET Gene-Disease Associations
Link: https://www.disgenet.org/browser/0/1/0/C0279698
Set type: disease
Association: gene-disease associations curated from genetic association studies
Measurement: genetic association by data aggregation from genome-wide association and other genetic association studies

Genes (8):
- CDKN2A (cyclin dependent kinase inhibitor 2A)
- EGFR (epidermal growth factor receptor)
- FBXW7 (F-box and WD repeat domain containing 7)
- IDH2 (isocitrate dehydrogenase (NADP(+)) 2)
- PIK3CA (phosphatidylinositol-4,5-bisphosphate 3-kinase catalytic subunit alpha)
- PTEN (phosphatase and tensin homolog)
- SMARCB1 (SWI/SNF related BAF chromatin remodeling complex subunit B1)
- TP53 (tumor protein p53)
